46,XX Sex Reversal with Dysgenesis of Kidneys, Adrenals, and Lungs
Homo sapiens, Rat Genome Database disease ontology annotations

Identifier: DOID:9008540
Synonyms: SERKAL; SERKAL SYNDROME; Sex Reversal, Female, with Dysgenesis of Kidneys, Adrenals, and Lungs
Parent terms: is a 46,XX sex reversal; is a kidney disease; is a lung disease; is a Respiratory System Abnormalities; is a adrenal gland disease
Evidence codes: IAGP association of genotype and phenotype

Genes annotated directly (1):
- WNT4 (Wnt family member 4): IAGP from ClinVar; IAGP from OMIM; IAGP from ClinVar PMID:25741868; 1 more
